Gene set: hyperhomocystinemia
Species: Homo sapiens
Database: Harmonizome dataset HPO Gene-Disease Associations
Description: An increased concentration of homocystine in the blood. (Human Phenotype Ontology, HP_0002160)
Link: http://compbio.charite.de/hpoweb/showterm?id=HP:0002160
Set type: phenotype
Association: gene-phenotype associations by mapping disease genes to disease phenotypes
Measurement: association by data aggregation

Genes (7):
ABCD4, LMBRD1, MMACHC, MMADHC, MTHFR, MTR, MTRR
